Organism: Homo sapiens
Source: Orphanet rare diseases and associated genes

Associated genes (1):
- PIGA (phosphatidylinositol glycan anchor biosynthesis class A): disease-causing germline mutation(s), PMID:24259288

Disease: Ferro-cerebro-cutaneous syndrome
A rare neurodegenerative disease characterized by progressive neurodegeneration, cutaneous abnormalities, including varying degrees of ichthyosis or seborrheic dermatitis, and systemic iron overload. Patients manifest with infantile-onset seizures, encephalopathy, abnormal eye movements, axial hypotonia with peripheral hypertonia, brisk reflexes, cortical blindness and deafness, myoclonus and hepato/splenomegaly, as well as oral manifestations, including microdontia, widely spaced and pointed teeth with delayed eruption, and gingival overgrowth.
Identifier: ORPHA:397922
Parent terms: is a Disorder of glycosphingolipid and glycosylphosphatidylinositol anchor glycosylation; is a Neurometabolic disease; is a Genetic neurodegenerative disease; is a Rare metabolic liver disease; is a Genetic parenchymatous liver disease; is a Rare neurodegenerative disease; is a Rare parenchymal liver disease
